Rhizomelic chondrodysplasia punctata type 2
Homo sapiens, Enrichr library Rare Diseases AutoRIF ARCHS4 Predictions

Set type: genes associated with a disease
Resource: https://amp.pharm.mssm.edu/geneshot/

Genes (200):
CARNS1, CLTC, STT3B, AK5, SEPTIN4, ARHGAP35, ACLY, KIF5B, CDC42BPB, MTOR, IARS2, GRSF1, LANCL1, ATP2A2, GTF2IP4, HIPK2, USP13, MYO5A, PPP3R1, TEAD1, DBNDD2, PLEKHH1, ATPAF1, AP2B1, ARFGEF2,
NDFIP1, DLAT, QKI, SPTBN1, EIF4G1, NDUFS1, PANK3, LIFR, CAP2, SEPTIN10, XPO1, SCARB2, MBNL2, DYNC1LI2, UBR3, PHKA1, OPALIN, OPA1, FH, HSPA9, MYRF, HSPA2, HAPLN2, ALKBH5, GPRC5B,
KIF1B, ZFYVE9, HUWE1, TEF, UNC13B, LPAR1, CAMSAP2, DAAM2, MAP4, CNP, BTBD3, EDIL3, MBP, FUBP3, XPOT, CAPRIN1, MFN2, UBQLN1, ARHGAP21, PRKDC, SCD, COBL, MAP7, TMEM235, FAM168B,
ENDOD1, SORT1, LMAN1, USO1, PLEKHB1, TOMM20, ZYG11B, AKAP11, IPO13, EIF4B, IPO7, TM9SF3, CANX, DST, SEPTIN2, CTNNB1, DIP2B, UBE3C, IPO5, ADIPOR2, KTN1, PFKM, GLUD1, EXOC6B, ABCA2,
AFG3L2, PKP4, FGF1, ARPP19, ECPAS, NDC1, HSDL2, RAPGEF5, DAG1, VDAC1, KIF13A, TRIP12, NFE2L1, BTBD1, TMEM144, DLG1, VWA8, UBFD1, LARP4, GPR37, NCKAP1, SHISA4, DYNC1H1, PREPL, AHCYL1,
HSPD1, STRN, DNAJC6, GNG12, ZFP91, BLTP2, SETD7, ERMN, NOMO1, APP, FAM168A, ZNF24, KCTD3, EFR3A, MOBP, CNTNAP4, DCAF6, BPNT2, SLAIN1, SLC5A11, GOT1, HS2ST1, YWHAG, ZNF664, ICE1,
PACSIN3, PSD3, ACACA, RAD23B, MLEC, LRPPRC, CTNNA1, TWF1, MTURN, MAP6D1, NUP205, ATP8A1, EPDR1, PGM1, FXR1, SECISBP2L, ICMT, SPTAN1, CTNNAL1, GPR107, OSBP, CCDC47, HDLBP, KIF1C, TJP1,
PAFAH1B1, MAG, SEPTIN8, SCRN1, ALDH3A2, ANLN, TNPO1, MPDZ, CKAP5, UHMK1, HECTD1, PTPN11, ATRN, FMNL2, TPPP, USP5, RALGAPB, EIF4G2, OSBPL1A, LGI3, CHD4, HSPA8, CCT3, CHADL, PTK2
